ZNF513 (zinc finger protein 513)
Homo sapiens, ChEA3 tissue library, breast

Content: genes co-expressed with the factor in samples of this tissue

Co-expressed genes (300):
C5orf52, RP11-30M20.1, RP5-837I24.1, KRT78, AC008694.3, OR9G1, DUX4L21, ADCY7, HTR6, KIF25, GS1-466O4.3, TREHP1, KRT8P42, RS1, RP3-431P23.2, IPPKP1, OR9G9, AZIN2, CH507-9B2.2, UBQLN4P1, RP11-64C12.9, IGLV2-28, SPATA31D2P, TEX22, PIK3R5,
RP11-368M16.5, RP11-85L21.5, LRRC14, ASCL5, GEMIN2P1, DNAJC19P2, DUX4L12, TRMT112P7, POU5F1P2, TBC1D3P6, EEF1DP8, RP11-359P18.8, ANKRD54P1, RP11-357G3.1, RP11-31H15.2, RFKP1, ITGB7, CSTP1, VGLL2, COX11P1, AHCYP4, RPS12P27, OR6C3, SLC47A1P1, RP11-453D16.1,
AP000350.7, AC092568.1, H2ACP1, GS1-388B5.5, RP11-260A9.1, SPATA3, SRIP1, OR1L8, ZFYVE9P2, OR2W5, KRTAP23-1, OR13C6P, THAP7, ABT1P1, RP11-468E2.6, PRLHR, RP11-34H11.3, RP11-5P18.11, RP5-1025A1.2, SNX18P27, CEACAMP3, OR7G1, CRIPTOP7, UBA52P5, AP000457.2,
RP11-793H13.10, CCKAR, IGHVII-30-1, NPFF, MARK2P14, OR1M4P, RP11-332G1.1, CDK2AP2P2, HAND1, OR5M12P, GFRA3, IGLV3-30, OR10G3, RP11-314A15.2, RP11-536C10.11, OR2S1P, MTCO2P24, RP11-261B23.1, CIMAP2, CTD-2509G16.1, FMO8P, SAPCD2P2, ATP6V0CP1, PAWRP1, RP11-59K5.1,
MTND1P26, CHCHD2P8, GJD3, IGHVII-31-1, RP4-657M3.2, TMEM247, H2AZP1, HCRTR1, GGN, SLC6A21P, IGLCOR22-2, TNP1, SALL4P5, GS1-388B5.4, BUB1B-PAK6, MAF, SLC35G4, EEF1GP7, MYBBP1A, RP11-326L9.2, RP11-218C23.1, TRBVB, PCDHA2, RPS2P28, RP11-876N24.1,
IGLVIVOR22-2, RP11-438F14.10, SPHKAP, RP11-467D10.2, AC006499.3, RP5-879K22.1, RP11-73M18.11, WI2-2334D6.1, KLHL18, OR2G2, SPMIP10, OR2G6, RSPO3, Z84721.4, UNC93B8, RP11-812E19.5, IGKV1OR2-1, RP11-340I6.4, RP11-379K17.2, PDX1, REG3A, IFNWP2, RCC2P8, DUX4L26, KLK1,
RP1-31B8.1, RP11-123G9.1, PEX16, RP11-211N8.6, SMARCD1, DUX4L17, CHRNA6, DUX4, TECTA, SLC22A2, RP11-147K6.1, IZUMO4, STK25P1, GAS2L1, MTCO1P51, KRT8P27, MYH7, PLEKHG5, CDRT15P1, OR10AH1P, DUX4L37, FRMD1, CEACAM21, DRC2, CCT8L2,
NIPA2P5, RP11-106M3.2, ENTR1P2, ST6GALNAC6, RP11-81A22.5, ST13P11, H2BW2, B3GNT6, RP11-670N15.2, NANOGP7, RP11-74M13.6, CTD-2533K21.2, RP1-48J14.1, CTD-3187F8.12, RP11-174E22.2, RP11-541H12.1, OR6K6, ATP5PBP6, OR4C3, AC068042.1, RP11-560A7.1, RP11-815I9.3, AXIN1, KRTAP9-7, NT5C1A,
OR3A3, LL22NC03-22A12.9, GU182352.1, RP11-182E14.1, RESP18, CICP5, RP11-166N6.1, RP11-339B21.8, SOCS2P1, AC008746.10, CTC-425K20.1, RP11-314N2.2, HAUS8P1, AC009892.2, ATG14, RP11-162O12.1, CH17-248H7.3, TRPC7, RP11-552O4.2, AC005255.5, ITLN2, FDPSP8, CROCCP1, RP11-192B18.1, RP11-452D2.1,
CT47A6, RP13-254B10.1, MTCYBP19, DUX4L27, UNC93B2, RP11-66N11.6, LL22NC03-48A11.14, BECN2, CAPNS1P1, RP11-677O4.4, RP11-467H10.1, PRSS46P, HMGN2P28, PVALEF, DND1P1, AC005034.2, BEND5, CCR9, EXOSC4, SDCBP2P1, ATP6V1G1P3, RP11-12P19.2, MAST4, ST7L, RP11-486E2.1,
OR2W4P, SLC4A3, RP11-196G18.1, WIZP1, RPL7P43, FKBP4P2, RP11-312J18.7, CTF1, LL0XNC01-116E7.1, RP11-26C10.1, MTND6P19, ANHX, RPL23AP14, KY, CCER1, RP11-591L14.1, GLULP6, AMMECR1LP1, AC104389.32, CABP2, AARS1P1, TMED10P2, SPAG11A, UGT1A13P, CICP26,
RP11-235P11.1, TMEM198, OR6Q1, RP13-177J6.3, RP11-259G18.1, TUBA3GP, OR13E1P, CCT8L1P, HMGN1P32, OR4C45, KRTAP6-1, COX15, PRDX2P1, OR8J3, DLGAP3, ACE3P, CLCNKB, SOAT2, RP1-102E24.6, REN, AC027612.1, ZDHHC19, RP11-613F7.1, RGS8, RPL7AP65
